GO term: sodium:phosphate symporter activity
Species: Homo sapiens
Database: Gene Ontology annotations
Description: Enables the transfer of a solute or solutes from one side of a membrane to the other according to the reaction: Na+(out) + phosphate(out) = Na+(in) + phosphate(in).
Identifier: GO:0005436
Synonyms: sodium/phosphate symporter activity
Parent terms: is a phosphate transmembrane transporter activity; is a solute:sodium symporter activity
Child terms with annotated genes: high-affinity phosphate:sodium symporter activity (1)
Aspect: molecular function
Evidence codes: EXP inferred from experiment; IBA biological aspect of ancestor; IC inferred by curator; IDA direct assay; IEA electronic annotation; IMP mutant phenotype; ISS sequence or structural similarity; TAS traceable author statement

Genes annotated directly (12):
- SLC34A3 (solute carrier family 34 member 3): enables, IDA PMID:11880379; TAS; IEA; IBA
- SLC17A2 (solute carrier family 17 member 2): enables, TAS PMID:9149941; ISS
- SLC17A1 (solute carrier family 17 member 1): enables, EXP PMID:7826357; TAS PMID:8867793; TAS
- SLC17A6 (solute carrier family 17 member 6): enables, IC PMID:33440152; ISS
- SLC17A4 (solute carrier family 17 member 4): enables, TAS PMID:10319585; EXP PMID:22460716
- SLC34A2 (solute carrier family 34 member 2): enables, IDA PMID:10329428; IDA PMID:10610722; IDA PMID:12488042; TAS; 2 more
- SLC17A7 (solute carrier family 17 member 7): enables, IDA PMID:10820226; TAS PMID:8632143; ISS; IEA
- SLC17A3 (solute carrier family 17 member 3): enables, TAS; ISS
- SLC34A1 (solute carrier family 34 member 1): enables, IMP PMID:12324554; IMP PMID:20335586; IMP PMID:26047794; IDA PMID:8327470; 5 more
- SLC17A8 (solute carrier family 17 member 8): enables, IC PMID:33440152; IDA PMID:33440152
- SLC20A1 (solute carrier family 20 member 1): enables, IDA PMID:11009570; IDA PMID:16790504; IDA PMID:17494632; IDA PMID:19726692; 5 more
- SLC20A2 (solute carrier family 20 member 2): enables, IMP PMID:12205090; IMP PMID:15955065; IMP PMID:16790504; IDA PMID:17494632; 7 more
